Transcription factor: CAMTA1 (calmodulin binding transcription activator 1)
Species: Homo sapiens
Database: ChEA3 tissue library, other lower GI
Content: genes co-expressed with the factor in samples of this tissue

Co-expressed genes (300):
RPL26L1 TXNDC17 MRPL48 NAA38 UXT CCDC59 PTRHD1 SCAND1 SNRPD3 NDUFB11 SERF1B CHCHD1 SWI5 MRPL53 NBDY NDUFA12 TRAPPC1 MRPL51 COPS9 NDUFB7 CIAO2B NDUFA6 NDUFAF3 FSAF1 MRPL27
CCDC51 NDUFB8 UQCR11 CCDC124 ATP6V1F MRPL57 ZNHIT1 SNRPD1 POLR2L LAMTOR2 ARL2 MRPS21 PHPT1 FMC1 BTF3 FDX2 ANAPC11 RBX1 SURF2 MRPS11 FAM32A RPL36AL C11orf98 TMEM18 MRPL34
PSMD9 KRTCAP2 TOMM7 MRPS24 TXN2 COX7A2 ATOX1 NHP2 RPP21 NDUFA11 AP2S1 PIN4 ROMO1 GNG5 DPM3 ATP5MF TOMM6 TMEM258 DMAC1 POP7 ATP5PO RNF7 RNASEK NDUFA13 APRT
ATP5PF LAMTOR4 ANAPC15 MRPL43 FAU NDUFA2 LSM2 WDR83OS UBA52 NDUFB2 C12orf57 USE1 UQCRH MRPL52 COMMD1 NDUFAF2 RNF181 UQCC2 TOMM5 HIGD2A BOLA3 LSM7 SELENOH SNRPB2 COMMD6
DGUOK MRPL55 PIN1 ZMAT5 VPS28 UQCR10 NOSIP SNU13 SPCS1 COXFA4 POP5 UQCC5 POLR2I TIMM13 NDUFC2-KCTD14 MRPS12 ADRM1 THAP7 PHF5A ATP5MC1 PSMB1 NDUFS5 CCDC167 TIMM8B TECR
FLYWCH2 NDUFB6 SNRPC LAMTOR1 MRPL24 MRPS18B COX6C ELOB MRPL14 NDUFS8 TIMM17B MRPL2 CUTA TRAPPC4 MRPL20 COPE NDUFB9 DNAJC19 ELOF1 NDUFC1 OTUB1 MICOS13 ATP5MG ATP5MJ TMEM223
POLR2F COX7C FIS1 TMEM11 EMC4 ZNF593 LSM3 COX6A1 TAF11 PTRH2 RABGGTA SPAG7 NSMCE1 COA6 DDT EMC6 COX4I1 COX6B1 MRPS28 DPM2 NME3 NDUFS3 TMSB4XP4 MRPL23 UQCC3
NDUFB4 COA4 COX14 SSU72 RPS21 UQCRQ SNRPE OST4 SUMO2 NEDD8 TRMT112 COX8A BAD TSFM POLR2J UBXN1 MRPL40 NDUFS6 PQBP1 NDUFB10 ATP5MK TFPT RPL36 SNRNP25 SUPT4H1
PSMB5 PPIH IDH3G H2AJ PDCL3 CKLF TMEM256 ACOT8 GTF2A2 RPS13 NDUFS7 TMA16 MAGOH C19orf53 MRPL22 HAX1 SMDT1 PSME1 DYNLL1 RPA3 BOLA2B SSR4 COMMD3-BMI1 NDUFA3 NELFE
MRPL28 PSMG3 POP4 PFDN2 UBL5 MIEN1 NDUFV2 COX5B SSBP1 TRAPPC3 STX8 PDRG1 DNAJC30 PARK7 TBCA RPS29 PSMB7 PAM16 AURKAIP1 RWDD1 NUDT5 DCTN3 ANKRD13C-DT PFDN5 MESD
SELENOW SSNA1 SNRPD2 SH3BGRL3 NDUFA8 SF3B6 RBM8A NABP2 SERF2 TBCB DPY30 DDA1 S100A13 PRDX4 JAGN1 PET100 RPL18 NTHL1 RPS15 SMIM7 BUD31 TIMM10 MEAF6 MRPS16 PDCD5
BANF1 ASCC1 PEX39 RANGRF ARL3 ALKBH4 SELENOK BCKDHA HDDC2 HCFC1R1 EXOSC1 HINT1 WBP1 RPS19BP1 HSD17B10 PSMB6 DBI CREB3 BACC1 MRPS14 TMEM9 B9D2 POLR2G NME1 MKKS
